Organism: Homo sapiens
Source: miEAA, GO Annotations indirect mature

microRNAs (5):
hsa-miR-26b-5p, hsa-miR-30a-5p, hsa-miR-335-5p, hsa-miR-196a-5p, hsa-miR-221-3p

microRNA set: regulation of leukocyte migration (GO:0002685)
